Organism: Homo sapiens
Source: Human Phenotype Ontology gene annotations

Genes with this phenotype in their diseases (1):
- LMNA (lamin A/C): familial partial lipodystrophy, Dunnigan type (OMIM:151660)

Phenotype: Labial pseudohypertrophy
Identifier: HP:0008739
Parent terms: is a Labial hypertrophy
